Organism: Homo sapiens
Source: miEAA, miRTarBase mature

microRNAs (84):
- hsa-miR-106b-5p
- hsa-miR-1200
- hsa-miR-129-5p
- hsa-miR-1295b-5p
- hsa-miR-1307-3p
- hsa-miR-1324
- hsa-miR-150-5p
- hsa-miR-17-5p
- hsa-miR-1912-3p
- hsa-miR-192-5p
- hsa-miR-193b-3p
- hsa-miR-194-3p
- hsa-miR-1976
- hsa-miR-20a-5p
- hsa-miR-20b-5p
- hsa-miR-214-3p
- hsa-miR-215-3p
- hsa-miR-25-3p
- hsa-miR-299-5p
- hsa-miR-30c-5p
- hsa-miR-3130-5p
- hsa-miR-3190-3p
- hsa-miR-32-5p
- hsa-miR-3615
- hsa-miR-3619-5p
- hsa-miR-363-3p
- hsa-miR-367-3p
- hsa-miR-3670
- hsa-miR-3672
- hsa-miR-4252
- hsa-miR-4279
- hsa-miR-4291
- hsa-miR-4324
- hsa-miR-4482-5p
- hsa-miR-4491
- hsa-miR-4519
- hsa-miR-4634
- hsa-miR-4638-5p
- hsa-miR-4654
- hsa-miR-4657
- hsa-miR-4659a-3p
- hsa-miR-4659b-3p
- hsa-miR-4661-5p
- hsa-miR-4672
- hsa-miR-4722-3p
- hsa-miR-4769-5p
- hsa-miR-4793-3p
- hsa-miR-4794
- hsa-miR-500a-3p
- hsa-miR-500b-3p
- hsa-miR-508-5p
- hsa-miR-5089-5p
- hsa-miR-519d-3p
- hsa-miR-544b
- hsa-miR-5591-3p
- hsa-miR-5683
- hsa-miR-576-3p
- hsa-miR-619-5p
- hsa-miR-6506-5p
- hsa-miR-6511b-5p
- hsa-miR-6512-3p
- hsa-miR-6513-3p
- hsa-miR-664a-5p
- hsa-miR-6716-5p
- hsa-miR-6720-5p
- hsa-miR-6727-3p
- hsa-miR-6741-3p
- hsa-miR-6747-3p
- hsa-miR-6768-5p
- hsa-miR-6773-3p
- hsa-miR-6811-5p
- hsa-miR-6833-5p
- hsa-miR-6849-3p
- hsa-miR-6864-3p
- hsa-miR-6875-3p
- hsa-miR-761
- hsa-miR-766-3p
- hsa-miR-7703
- hsa-miR-8055
- hsa-miR-8062
- hsa-miR-922
- hsa-miR-92a-3p
- hsa-miR-92b-3p
- hsa-miR-93-5p

microRNA set: POLQ
